sulfite export across plasma membrane
Homo sapiens, Gene Ontology annotations

The directed movement of sulfite from inside of a cell, across the plasma membrane and into the extracellular region.

Identifier: GO:0160244
Synonyms: sulfite efflux
Parent terms: is a sulfite transmembrane transport; is a export across plasma membrane; part of detoxification of sulfite
Aspect: biological process
Evidence codes: IBA biological aspect of ancestor

Genes annotated directly (1):
- ABCG2 (ATP binding cassette subfamily G member 2 (JR blood group)): involved in, IBA
